Organism: Caenorhabditis elegans
Source: WormEnrichr library GO Biological Process 2018
Set type: genes annotated to a Gene Ontology biological process

Genes (11):
tom-1 rab-10 lgl-1 aex-6 pph-5 rab-8 syx-4 sep-1 sng-1 gcy-9 rab-3

Gene set: regulation of exocytosis (GO:0017157)
